monoatomic anion:sodium symporter activity (GO:0015373)
Homo sapiens, miEAA, GO Annotations indirect mature

microRNAs (51):
hsa-miR-4728-5p hsa-miR-661 hsa-miR-4421 hsa-miR-3689a-3p hsa-miR-146b-5p hsa-miR-4715-5p hsa-miR-6895-3p hsa-miR-30b-3p hsa-miR-6499-3p hsa-miR-6779-5p hsa-miR-3612 hsa-miR-6818-3p hsa-let-7f-5p hsa-miR-593-3p hsa-miR-7106-5p hsa-miR-1827 hsa-miR-377-5p hsa-miR-6780a-5p hsa-miR-6732-3p hsa-miR-1273h-5p hsa-miR-6883-5p hsa-miR-339-5p hsa-miR-6500-3p hsa-miR-1228-3p hsa-miR-6807-5p
hsa-miR-4537 hsa-miR-647 hsa-miR-10b-5p hsa-miR-6511a-5p hsa-miR-10a-5p hsa-miR-455-3p hsa-miR-6516-5p hsa-miR-6086 hsa-miR-3689b-3p hsa-miR-34b-3p hsa-miR-4257 hsa-miR-650 hsa-miR-149-3p hsa-miR-3614-5p hsa-miR-4684-5p hsa-miR-6785-5p hsa-miR-3689c hsa-miR-1910-3p hsa-miR-3192-5p hsa-miR-6842-3p hsa-miR-5699-3p hsa-miR-2467-3p hsa-miR-2114-3p hsa-miR-6823-3p hsa-miR-548c-3p
hsa-miR-6799-5p
